# Nabp1

Organism: Mus musculus
Source: miEAA, NPInter mature

microRNAs (13):
mmu-miR-106a-5p, mmu-miR-106b-3p, mmu-miR-128-3p, mmu-miR-17-3p, mmu-miR-20a-3p, mmu-miR-20b-3p, mmu-miR-26a-5p, mmu-miR-26b-3p, mmu-miR-27a-3p, mmu-miR-27b-3p, mmu-miR-6383, mmu-miR-6539, mmu-miR-93-3p
